# GOMF_OXIDOREDUCTASE_ACTIVITY_ACTING_ON_THE_ALDEHYDE_OR_OXO_GROUP_OF_DONORS_NAD_OR_NADP_AS_ACCEPTOR

Organism: Homo sapiens
Source: MSigDB 2026.2.Hs, GO molecular function

oxidoreductase activity, acting on the aldehyde or oxo group of donors, NAD or NADP as acceptor

Members (31):
ADH4, ADH5, AKR1B1, AKR1B10, AKR1C3, AKR1C4, ALDH16A1, ALDH18A1, ALDH1A1, ALDH1A2, ALDH1A3, ALDH1B1, ALDH1L1, ALDH1L2, ALDH2, ALDH3A1, ALDH3A2, ALDH3B1, ALDH3B2, ALDH4A1, ALDH5A1, ALDH6A1, ALDH7A1, ALDH8A1, ALDH9A1,
FAR1, FAR2, GAPDH, GAPDHS, HSD17B13, RDH11

Exact source: GO:0016620
